GO term: silver ion transmembrane transport
Species: Gallus gallus
Database: Gene Ontology annotations
Description: The directed movement of silver (Ag+) ions across a membrane.
Identifier: GO:1902601
Parent terms: is a silver ion transport; is a monoatomic cation transmembrane transport
Aspect: biological process
Evidence codes: IEA electronic annotation

Genes annotated directly (1):
- SLC31A1 (solute carrier family 31 member 1): involved in, IEA
